Organism: Mus musculus
Source: miEAA, miRTarBase mature

microRNAs (6):
- mmu-miR-329-3p
- mmu-miR-377-3p
- mmu-miR-10b-5p
- mmu-miR-10a-5p
- mmu-miR-362-3p
- mmu-miR-3963

microRNA set: Shroom1
